# assembly of actomyosin apparatus involved in cytokinesis (GO:0000912)

Organism: Caenorhabditis elegans
Source: WormEnrichr library Coexpression Predicted GO Biological Process 2018
Set type: genes predicted for the term from their co-expression with genes already linked to it

Genes (200):
aap-1, aars-1, ama-1, apc-17, arid-1, athp-2, atm-1, atx-2, C56C10.11, cacn-1, cam-1, capg-1, cbp-1, ccar-1, cdc-25.2, cdk-11.1, cdk-8, cdt-2, ced-3, ced-4, cids-2, clk-2, cmtr-1, cnt-2, cogc-2,
cogc-8, csk-1, cyk-4, dao-5, dcap-2, dcr-1, dna-2, dog-1, ect-2, egl-27, emb-5, enu-3.2, enu-3.5, eor-1, exo-1, fan-1, fbf-1, fem-1, fntb-1, fzr-1, gck-1, gei-4, gex-3, gla-3, gld-2,
gld-4, glh-2, glp-1, golg-2, hcp-1, hcp-2, hcp-4, hcp-6, him-1, hmp-2, hrpa-1, icp-1, ints-2, inx-14, isw-1, jmjd-1.2, K12D12.5, kin-4, klp-19, lat-1, lem-4, let-418, let-526, let-711, lex-1,
lin-13, lin-36, lin-45, lsy-12, M04F3.5, madf-8, mafr-1, mat-1, mbk-2, mcd-1, mel-11, mel-28, mep-1, mes-6, mix-1, mrck-1, mrp-7, msh-5, msh-6, mtg-1, mys-2, nhl-2, nkcc-1, nmy-2, nop-1,
nos-1, nos-3, npp-10, npp-14, npp-16, npp-21, npp-3, npp-7, npp-8, npp-9, nrde-1, ntl-2.2, ntl-9, orc-1, panl-3, par-2, par-3, pfs-2, pig-1, pign-1, pigw-1, pir-2, pms-2, pole-1, polk-1,
polq-1, pqe-1, prp-8, puf-8, pup-2, rbg-1, rcor-1, rga-4, rha-1, rin-1, rme-2, rnp-8, rrf-3, rsa-2, rtel-1, sac-2, sam-10, scc-1, scc-2, scc-3, sec-16A.1, sec-61.A, sel-5, sep-1, set-16,
set-9, skpt-1, smc-4, smgl-2, snpc-1.1, snrp-200, spat-3, spd-2, spdl-1, spr-5, sqv-5, srgp-1, sup-17, sur-2, swsn-1, sys-1, syx-16, szy-20, szy-4, T12C9.7, taf-1, taf-6.2, tag-124, tam-1, tbc-20,
tbck-1, tlk-1, toca-2, top-2, tpxl-1, trm-1, trr-1, ubr-5, ulp-2, unc-40, unc-71, unc-84, vab-1, vbh-1, vps-15, vps-51, wapl-1, wee-1.3, wht-2, wnk-1, xpc-1, xpo-1, Y55F3AM.9, Y57A10A.31, zyg-9
